Set: flrt3
Organism: Homo sapiens
Source: Harmonizome dataset GeneRIF Biological Term Annotations
Set type: biological term
Association: gene-biological term associations from literature-supported statements describing functions of genes
Measurement: association by literature curation
fibronectin leucine rich transmembrane protein 3. This gene encodes a member of the fibronectin leucine rich transmembrane protein (FLRT) family. FLRTs may function in cell adhesion and/or receptor signalling. Their protein structures resemble small leucine-rich proteoglycans found in the extracellular matrix. This gene is expressed in many tissues. Two alternatively spliced transcript variants encoding the same protein have been described for this gene. [provided by RefSeq, Jul 2010] (NCBI Entrez Gene Database, 23767)

Genes (3):
ADGRL3 FLRT3 MACROD2
